# response to interleukin-12

Organism: Bos taurus
Source: Gene Ontology annotations
Aspect: biological process
Evidence codes: IEA electronic annotation

Any process that results in a change in state or activity of a cell or an organism (in terms of movement, secretion, enzyme production, gene expression, etc.) as a result of an interleukin-12 stimulus.

Genes annotated directly (3):
- JAK2 (Janus kinase 2): involved in, IEA
- NFKBIZ (NFKB inhibitor zeta): involved in, IEA
- TICAM2 (TIR domain containing adaptor molecule 2): involved in, IEA

Further genes annotated to more specific terms (6):
- IL12B (interleukin 12B)
- IL12RB1 (interleukin 12 receptor subunit beta 1)
- TYK2 (tyrosine kinase 2)
- IL12RB2 (interleukin 12 receptor subunit beta 2)
- CD47 (CD47 molecule)
- IL12A (interleukin 12A)

Identifier: GO:0070671
Synonyms: response to IL-12
Parent terms: is a response to cytokine
Child terms with annotated genes: cellular response to interleukin-12 (7)
